GO term: U4 snRNP
Species: Saccharomyces cerevisiae S288C
Database: Gene Ontology annotations
Description: A ribonucleoprotein complex that contains small nuclear RNA U4, a heptameric ring of Sm proteins, as well as several proteins that are unique to the U4 snRNP, most of which remain associated with the U4 snRNA both while the U4 snRNP is free or assembled into the U4/U6 snRNP or into a series of spliceosomal complexes.
Identifier: GO:0005687
Synonyms: snRNP U4
Parent terms: is a spliceosomal snRNP complex
Aspect: cellular component
Evidence codes: IBA biological aspect of ancestor; IEA electronic annotation; IPI physical interaction; NAS non-traceable author statement

Genes annotated directly (12):
- SMX3 (mRNA splicing protein SMX3): part of, IPI PMID:10377396; NAS PMID:11720284
- SMD2 (mRNA splicing protein SMD2): part of, IPI PMID:10377396; NAS PMID:11720284
- SMX2 (mRNA splicing protein SMX2): part of, IPI PMID:10377396; NAS PMID:11720284; IBA
- SNU13 (RNA binding protein SNU13): part of, NAS PMID:11720284
- SME1 (mRNA splicing protein SME1): part of, IPI PMID:10377396; NAS PMID:11720284; IBA
- SMD3 (mRNA splicing protein SMD3): part of, IPI PMID:10377396; NAS PMID:11720284; IBA
- SMD1 (mRNA splicing protein SMD1): part of, IPI PMID:10377396; NAS PMID:11720284; IBA
- SMB1 (mRNA splicing protein SMB1): part of, IPI PMID:10377396; NAS PMID:11720284; IBA
- PRP3 (U4/U6-U5 snRNP complex subunit PRP3): part of, NAS PMID:11720284
- PRP31 (U4/U6-U5 snRNP complex subunit PRP31): part of, IBA
- PRP4 (U4/U6-U5 snRNP complex subunit PRP4): part of, NAS PMID:11720284
- SNR14 (ncRNA): part of, IEA
